Organism: Homo sapiens
Source: Enrichr library DepMap CRISPR GeneDependency CellLines 2023
Set type: genes whose CRISPR knockout reduces the fitness of a cancer cell line
Resource: https://depmap.org/

Genes (280):
KRAS, SAP130, DDA1, ALG12, RANBP3, EXT2, RPP25L, RHOA, LUC7L2, DPM2, CASC3, UVRAG, TEKT2, HNRNPR, PNKP, UFL1, PI4KB, UBE2G2, TBC1D10B, TECR, ATAD5, DOCK7, ARL8B, KRTAP9-6, TPRKB,
SMIM3, MGAT1, USP18, CHTF8, CNOT9, PRPF39, VPS52, NSRP1, BET1, PNISR, EXOC7, KMT2D, OVGP1, BRAP, ITGAV, PTK2, ACSL3, ARID5A, ILK, B3GAT3, ZBTB7A, NFIC, KRTAP4-3, UBB, NFE2L3,
SLC2A1, ZC3H13, MAPK14, LSM14A, BMPR1A, SLC4A7, KRT33A, EXOC8, SHLD2, EXTL2, KDELR2, HAP1, ELAVL1, MAP2K3, ZFP36L1, YAP1, RICTOR, HAPLN2, PDCL3, UNC50, STRIP1, SNRNP48, RELA, SOWAHC, KDM8,
NFE2L1, EFNA3, GOLGA8N, MPDU1, ALG6, CHD8, UBIAD1, RNF123, DSCC1, GOLT1B, RSRC2, SCYL1, LST1, YJEFN3, TRIM46, THAP5, NCOA4, DCTN1, ARID2, SPTSSA, B4GALT5, TNNT2, EDC4, NSMCE2, TOX4,
RABIF, COG7, MANF, ZC3H3, C19orf25, KIF14, TAF1D, CDH2, HAPLN4, FRG2C, TRAPPC2L, SLC33A1, GPAT2, HNRNPF, REST, COG2, WDR26, HMGN1, MIOS, STARD7, TRIM54, AGAP9, MIX23, PIK3CB, RMI2,
MEN1, UBA5, VPS54, RGPD4, UQCR11, CDC25B, ELMO2, VEZT, MTA2, KCNJ9, TRIP13, NDUFA13, AHCYL1, ODR4, PIK3R4, CDYL, WWTR1, ALG9, TGIF1, NFAT5, NCKAP1, AUP1, SLC30A7, MT2A, POLR3D,
SFT2D3, EXTL3, MRPS15, VCPIP1, LAMTOR4, CHST8, UFC1, HJV, SLC3A2, FANCM, DNAJB11, GOLGA8R, MTF1, TMSB10, ATG9A, NACA2, BLTP2, JTB, ITGB5, PKN2, ALX3, RABL2A, TSPYL5, SEL1L, PCNP,
CERS2, ZNHIT1, H3-4, FAAH, RAB10, FBLIM1, MAFK, COA5, TOR2A, GMNN, PAK2, SFTA2, PMM2, ARF1, VCL, SEC62, SP2, MZT2A, CWC25, TMEM41B, HEMK2, NME2, DCAF15, DSTN, DNAJC13,
KRTCAP2, LCE1B, TLN1, ACACA, MON2, ATXN10, CCDC6, FAAP24, KPNA6, CEP55, CTDNEP1, GON4L, DNAJC19, UBE2V1, KRT31, CIRSR, MT1G, MEMO1, IMMT, POLR1G, VPS16, MED7, TNPO1, KCNA10, H2AC7,
TSEN34, MYL4, AQP7, MAEA, RNF40, HSD3B1, MAPRE1, TRIR, UFM1, BRD2, H1-2, SUZ12, DERL2, SCG5, MED24, ISYNA1, C1D, JUN, ALG10B, KDM4A, CIAO2A, DPM3, SLC35A2, FOXO3B, MATN1,
ZNF91, PKN1, PTBP1, MIDEAS, MED23, BRAT1, SPCS1, FAF2, CUL2, DPM1, HNRNPA1L2, SPTLC2, TRAPPC13, FERMT2, DICER1, GJA3, PRDM10, UBE2H, LRRC46, C9orf78, FGFR1, COP1, LEMD2, TCF7, SPNS1,
RGP1, XYLT2, SCRN2, MACIR, SLFNL1

Set: NCI-H2452
